Organism: Rattus norvegicus
Source: Gene Ontology annotations
Aspect: biological process
Evidence codes: ISO sequence orthology

Genes annotated directly (1):
- Pten (phosphatase and tensin homolog): involved in, ISO

GO term: negative regulation of synaptic vesicle clustering
Any process that stops, prevents or reduces the frequency, rate or extent of synaptic vesicle clustering.
Identifier: GO:2000808
Parent terms: is a negative regulation of transport; is a regulation of synaptic vesicle clustering
Regulates: negatively regulates synaptic vesicle clustering
